Gene set: GOBP_POTASSIUM_ION_EXPORT_ACROSS_PLASMA_MEMBRANE
Species: Mus musculus
Database: MSigDB 2026.2.Mm, GO biological process
Description: potassium ion export across plasma membrane
Exact source: GO:0097623

Members (24):
Ano6, Cav1, Dlg1, Kcna2, Kcna5, Kcnb1, Kcnd3, Kcne1, Kcne2, Kcne3, Kcne4, Kcne5, Kcnh2, Kcnip1, Kcnip2, Kcnk18, Kcnn4, Kcnq1, Kcnt2, Nedd4, Nedd4l, Nppa, Wnk4, Wwp2
